ATF6 (activating transcription factor 6)
Homo sapiens, ChEA3 tissue library, heart

Content: genes co-expressed with the factor in samples of this tissue

Co-expressed genes (300):
KLHL20, RNF6, AP4E1, RNF111, UTP25, AKAP10, ACTR3, DNAJC13, CDC27, RAPH1, AP3B1, UGGT1, RPS6KC1, NSMAF, ZC3H7A, NOL8, FNDC3B, MED23, CANX, ZNHIT6, IPO8, RAB22A, RASA1, CLINT1, UBE3C,
EXOC1, FKTN, NMT2, CAMSAP2, MTMR2, PSMD5, MTDH, ACTR2, TAF2, NSF, SPTLC2, FBXO28, TCP11L1, VPS4B, RBBP5, OXSR1, MAP4K5, WDR47, TTC13, SKIC3, ARHGAP29, UTP14C, RP2, TMEM181, TMEM184C,
USP32, SRPK2, ASCC3, PPP1R21, TRAPPC10, AKT3, AGPS, TBK1, MSL3, SEC23IP, WDR44, ZHX1, RELCH, DNAJC16, TMEM131, OGFOD1, RSPRY1, TLK1, COG3, SOCS4, TGFBRAP1, MAP1B, MBTPS2, WASHC4, CLTC,
ZDHHC6, RABGEF1, TM9SF3, YTHDC2, CSNK1G3, MED1, SWAP70, ZFP28, SUSD1, BTBD10, RAB3GAP1, ADAM10, ABI1, PRRG1, USP40, ODR4, CDK13, CTR9, FHIP2A, LATS2, EIF2S1, ANKIB1, VPS26A, PIGF, BBS7,
CDV3, FZD6, OCRL, CDK17, CDC50A, DLG1, BLZF1, BAG5, IRAK4, GOLGA1, CHM, LUZP1, FNBP1, SEC22C, WDR11, AREL1, CRK, USP48, KIF3B, PLRG1, LCA5, FAIM, ZFR, ASAP2, ATRN,
GOSR2, SCFD1, RECQL, MINDY3, SEC31A, APPL2, YME1L1, MCFD2, PIGN, NOM1, UBLCP1, RIMOC1, MSN, GNG12, RIGI, DHX40, PTPN14, SH3RF1, STXBP3, GNAQ, ZKSCAN5, FAM13B, TANK, TRIM32, MAN2A1,
CD2AP, VPS41, SNIP1, TCF12, SDAD1, TATDN2P2, C10orf88, RAP1GDS1, DCAF17, CHIC2, CSGALNACT2, ZMYM5, APH1B, ADAM17, ZFC3H1, MAP4K4, ZNF45, NIPA2, NCK1, EDEM1, MIA3, PIK3C3, RAB23, XPO6, PHAX,
GTF2H1, INTS14, PUS10, VAMP7, ZDHHC13, SLC38A2, GLG1, DNAJC3, ATP2C1, TOR1A, FAM120B, DHX8, FIG4, RNF41, ZBTB33, SEC24B, MSH3, RNF170, TNPO1, EEA1, PIGG, SPAG9, CTBS, ARID4B, MID2,
GFPT1, SLC30A1, ETF1, RUFY2, SLC71A1, POLH, OSGIN2, CNST, LAMP2, TENT2, ORC5, BLTP2, SEC24A, DUSP11, TLR4, EXOC5, SGTB, GALNT4, PICALM, ZNF561, ANKRD13A, STT3A, TRIM37, GOLGA5, EDEM3,
SMC6, SLC24A1, FARP2, ABRAXAS2, ARFIP1, GPATCH11, ENTPD5, TWF1, PARD3B, NECAP2, HGSNAT, MAML2, PHF20, PRDM10, CAPZA1, RRM2B, DCTN4, FYN, ATP11C, GTF2H3, ATP11B, DPY19L1, PARN, EXOC2, MYOF,
AGFG1, GOLPH3L, DCLRE1C, SLC25A32, WWC2, PALS1, NUB1, RMND1, NDEL1, RNF145, ARHGEF10, EXOC8, NCBP1, PDZD8, SRBD1, ITGAV, ZFYVE9, ZNF229, AKAP11, UBE4A, CDK8, SLC30A6, FMNL2, INVS, SNX4,
ARHGAP24, UPF2, NBN, NPHP3, GORAB, ARHGAP21, NIPAL2, PIP5K1A, SEC14L1P1, HDLBP, EFCAB14, AHCTF1, CUL2, NT5C2, LPCAT2, AIRIM, COPB1, TRIM5, ELAC1, CPPED1, HBS1L, APPBP2, PGM2, APBB2, ATP8B1
